Organism: Homo sapiens
Source: Enrichr library Orphanet Augmented 2021
Set type: genes associated with a disease
Resource: http://www.orphadata.org/

Genes (101):
- FARP1 (FERM, ARH/RhoGEF and pleckstrin domain protein 1)
- SEMA6D (semaphorin 6D)
- GNG12 (G protein subunit gamma 12)
- PSD3 (pleckstrin and Sec7 domain containing 3)
- TSPAN6 (tetraspanin 6)
- TMEM47 (transmembrane protein 47)
- MARK1 (microtubule affinity regulating kinase 1)
- PTK2 (protein tyrosine kinase 2)
- DENND2B (DENN domain containing 2B)
- GPRC5B (G protein-coupled receptor class C group 5 member B)
- DIP2C (DIP2 acetate--CoA ligase C (putative))
- LRATD1 (LRAT domain containing 1)
- APBB2 (amyloid beta precursor protein binding family B member 2)
- MID1 (midline 1)
- RND3 (Rho family GTPase 3)
- SHC3 (SHC adaptor protein 3)
- ID4 (inhibitor of DNA binding 4)
- MAP6 (microtubule associated protein 6)
- AGAP1 (ArfGAP with GTPase domain, ankyrin repeat and PH domain 1)
- KIAA1217 (KIAA1217)
- CADPS2 (calcium dependent secretion activator 2)
- PCLO (piccolo presynaptic cytomatrix protein)
- FNBP1L (formin binding protein 1 like)
- ANTXR1 (ANTXR cell adhesion molecule 1)
- LRP6 (LDL receptor related protein 6)
- NUAK1 (NUAK family kinase 1)
- ENAH (ENAH actin regulator)
- LRP4 (LDL receptor related protein 4)
- ZNF462 (zinc finger protein 462)
- ARHGAP5 (Rho GTPase activating protein 5)
- EGFR (epidermal growth factor receptor)
- CACHD1 (cache domain containing 1)
- IGFBP5 (insulin like growth factor binding protein 5)
- RASAL2 (RAS protein activator like 2)
- PFN2 (profilin 2)
- MAGI3 (membrane associated guanylate kinase, WW and PDZ domain containing 3)
- AMOTL2 (angiomotin like 2)
- SCARA3 (scavenger receptor class A member 3)
- ARHGAP32 (Rho GTPase activating protein 32)
- NAV2 (neuron navigator 2)
- CAP2 (cyclase associated actin cytoskeleton regulatory protein 2)
- GAREM1 (GRB2 associated regulator of MAPK1 subtype 1)
- PARVA (parvin alpha)
- FAT1 (FAT atypical cadherin 1)
- SMARCA1 (SNF2 related chromatin remodeling ATPase 1)
- MAGI1 (membrane associated guanylate kinase, WW and PDZ domain containing 1)
- PTPRK (protein tyrosine phosphatase receptor type K)
- CNN3 (calponin 3)
- FLRT3 (fibronectin leucine rich transmembrane protein 3)
- ITSN1 (intersectin 1)
- DDAH1 (dimethylarginine dimethylaminohydrolase 1)
- ZFYVE9 (zinc finger FYVE-type containing 9)
- PTPRF (protein tyrosine phosphatase receptor type F)
- MPDZ (multiple PDZ domain crumbs cell polarity complex component)
- LIMCH1 (LIM and calponin homology domains 1)
- PARD3B (par-3 family cell polarity regulator beta)
- TANC1 (tetratricopeptide repeat, ankyrin repeat and coiled-coil containing 1)
- CDC42BPA (CDC42 binding protein kinase alpha)
- CPE (carboxypeptidase E)
- DOCK1 (dedicator of cytokinesis 1)
- PTN (pleiotrophin)
- CSRNP3 (cysteine and serine rich nuclear protein 3)
- TSPAN11 (tetraspanin 11)
- EPB41L1 (erythrocyte membrane protein band 4.1 like 1)
- SHROOM2 (shroom family member 2)
- APP (amyloid beta precursor protein)
- TJP1 (tight junction protein 1)
- SLC1A1 (solute carrier family 1 member 1)
- MAP2 (microtubule associated protein 2)
- HSPA12A (heat shock protein family A (Hsp70) member 12A)
- ATP9A (ATPase phospholipid transporting 9A)
- LRIG3 (leucine rich repeats and immunoglobulin like domains 3)
- EFNB3 (ephrin B3)
- DCLK1 (doublecortin like kinase 1)
- LIFR (LIF receptor subunit alpha)
- PTPN21 (protein tyrosine phosphatase non-receptor type 21)
- TRIM2 (tripartite motif containing 2)
- PRICKLE2 (prickle planar cell polarity protein 2)
- WASL (WASP like actin nucleation promoting factor)
- LGR4 (leucine rich repeat containing G protein-coupled receptor 4)
- UNC13B (unc-13 homolog B)
- FAM13C (family with sequence similarity 13 member C)
- SOX9 (SRY-box transcription factor 9)
- YAP1 (Yes1 associated transcriptional regulator)
- MAP1B (microtubule associated protein 1B)
- RBFOX2 (RNA binding fox-1 homolog 2)
- STOX2 (storkhead box 2)
- SORBS2 (sorbin and SH3 domain containing 2)
- SH3D19 (SH3 domain containing 19)
- DST (dystonin)
- ANK2 (ankyrin 2)
- PCDHB15 (protocadherin beta 15)
- NCKAP1 (NCK associated protein 1)
- PTPRG (protein tyrosine phosphatase receptor type G)
- CAMSAP2 (calmodulin regulated spectrin associated protein family member 2)
- ADGRL2 (adhesion G protein-coupled receptor L2)
- PCDH7 (protocadherin 7)
- TEAD1 (TEA domain transcription factor 1)
- DAB2IP (DAB2 interacting protein)
- SHROOM3 (shroom family member 3)
- MAPK10 (mitogen-activated protein kinase 10)

Set: Charcot-Marie-Tooth disease type 2R ORPHA:397968
